# myositis ossificans

Organism: Xenopus laevis
Source: Alliance of Genome Resources disease annotations
Evidence codes: IEA electronic annotation

A myositis that is accompanied by ossification of muscle tissue or bony deposits in the muscles.

Associated genes (2):
- bmp4.L (bone morphogenetic protein 4 L homeolog): marker via orthology, IEA based on BMP4 (Hsa)
- bmp4.S (bone morphogenetic protein 4 S homeolog): marker via orthology, IEA based on BMP4 (Hsa)

Identifier: DOID:668
Synonyms: myisitis ossificans; ossification - muscle
Parent terms: is a myositis
